Organism: Homo sapiens
Source: DSigDB
Evidence: PubChem bioassay activity

Targets (1):
- DRD2 (dopamine receptor D2)

Compound: amisulpride
